ZNF662 (zinc finger protein 662)
Homo sapiens, TFLink, small- and large-scale evidence

Targets (2):
ITGB2, STAT6
